DDX19B
Homo sapiens, miEAA, miRTarBase mature

microRNAs (101):
- hsa-miR-1-3p
- hsa-miR-101-3p
- hsa-miR-1227-3p
- hsa-miR-125a-3p
- hsa-miR-1285-3p
- hsa-miR-1304-3p
- hsa-miR-1307-3p
- hsa-miR-1827
- hsa-miR-1910-3p
- hsa-miR-196a-3p
- hsa-miR-197-3p
- hsa-miR-199a-5p
- hsa-miR-199b-5p
- hsa-miR-206
- hsa-miR-2467-3p
- hsa-miR-3130-3p
- hsa-miR-3130-5p
- hsa-miR-3149
- hsa-miR-3152-5p
- hsa-miR-3187-3p
- hsa-miR-3187-5p
- hsa-miR-3192-5p
- hsa-miR-34a-5p
- hsa-miR-34c-5p
- hsa-miR-3529-5p
- hsa-miR-3612
- hsa-miR-3663-5p
- hsa-miR-3672
- hsa-miR-371a-5p
- hsa-miR-371b-5p
- hsa-miR-372-5p
- hsa-miR-373-5p
- hsa-miR-378a-5p
- hsa-miR-379-5p
- hsa-miR-3934-5p
- hsa-miR-411-5p
- hsa-miR-4252
- hsa-miR-4257
- hsa-miR-4284
- hsa-miR-431-3p
- hsa-miR-4435
- hsa-miR-4451
- hsa-miR-4482-5p
- hsa-miR-449a
- hsa-miR-449b-5p
- hsa-miR-4536-5p
- hsa-miR-4537
- hsa-miR-4638-5p
- hsa-miR-4650-3p
- hsa-miR-4701-5p
- hsa-miR-4707-3p
- hsa-miR-4733-3p
- hsa-miR-4755-3p
- hsa-miR-4772-3p
- hsa-miR-4797-5p
- hsa-miR-490-3p
- hsa-miR-500b-3p
- hsa-miR-508-5p
- hsa-miR-5189-5p
- hsa-miR-548au-3p
- hsa-miR-548s
- hsa-miR-5586-3p
- hsa-miR-582-5p
- hsa-miR-588
- hsa-miR-612
- hsa-miR-613
- hsa-miR-6131
- hsa-miR-616-5p
- hsa-miR-650
- hsa-miR-6511a-5p
- hsa-miR-6512-3p
- hsa-miR-655-5p
- hsa-miR-661
- hsa-miR-6716-5p
- hsa-miR-6720-5p
- hsa-miR-6726-3p
- hsa-miR-6741-3p
- hsa-miR-6753-5p
- hsa-miR-6778-3p
- hsa-miR-6783-5p
- hsa-miR-6790-3p
- hsa-miR-6791-3p
- hsa-miR-6807-5p
- hsa-miR-6821-3p
- hsa-miR-6829-3p
- hsa-miR-6832-3p
- hsa-miR-6832-5p
- hsa-miR-6836-3p
- hsa-miR-6843-3p
- hsa-miR-6848-3p
- hsa-miR-6849-3p
- hsa-miR-6860
- hsa-miR-6864-3p
- hsa-miR-6890-3p
- hsa-miR-7150
- hsa-miR-759
- hsa-miR-764
- hsa-miR-766-3p
- hsa-miR-7851-3p
- hsa-miR-873-3p
- hsa-miR-939-3p
